# MAPK14 (mitogen-activated protein kinase 14)

Organism: Homo sapiens
Source: TransmiR v3, literature

Regulated microRNAs, direction not stated (6):
- hsa-mir-18a: feedback loop; PMID 22828869
- hsa-mir-92a: PMID 22828869
- hsa-mir-19b: feedback loop; PMID 22828869
- hsa-mir-17: PMID 22828869
- hsa-mir-19a: feedback loop; PMID 22828869
- hsa-mir-20a: PMID 22828869
